GO term: cellular response to iron ion
Species: Arabidopsis thaliana
Database: Gene Ontology annotations
Description: Any process that results in a change in state or activity of a cell (in terms of movement, secretion, enzyme production, gene expression, etc.) as a result of an iron ion stimulus.
Identifier: GO:0071281
Synonyms: cellular response to iron
Parent terms: is a response to iron ion; is a cellular response to metal ion
Child terms with annotated genes: cellular response to iron(II) ion (1)
Aspect: biological process
Evidence codes: IEP expression pattern

Genes annotated directly (2):
- CYP82C4 (cytochrome P450, family 82, subfamily C, polypeptide 4): acts upstream of or within, IEP PMID:21315474
- PCAP1 (plasma-membrane associated cation-binding protein 1): involved in, IEP PMID:17264065

Further genes annotated to more specific terms (1):
AT1G18910
